Relations of Homo sapiens PHF7 in curated interaction databases, through Pathway Commons

PHF7 interacts with ADNP (BioGRID) [PMID 26186194]; APP (BioGRID) [PMID 21244100, 21832049]; ARIH2 (IntAct/BioGRID) [PMID 22493164]; CREB1 (BioGRID) [PMID 33961781]; DDX39A (BioGRID) [PMID 32393512]; DTX3L (IntAct/BioGRID) [PMID 22493164]; FBXL17 (BioGRID) [PMID 31560077]; GRN (IntAct) [PMID 32814053]; H3-4 (BioGRID) [PMID 22595675]; HARS2 (BioGRID) [PMID 33961781]; IDE (IntAct/BioGRID) [PMID 28514442, 33961781]; IKBKG (IntAct/BioGRID) [PMID 20098747]; MAGEF1 (BioGRID) [PMID 25590999]; MDM2 (IntAct/BioGRID) [PMID 22493164]; MICA (IntAct/BioGRID) [PMID 26186194, 28514442, 33961781]; PPP1R12A (IntAct/BioGRID) [PMID 26186194, 28514442, 33961781]; RNF111 (IntAct/BioGRID) [PMID 22493164]; RNF14 (IntAct/BioGRID) [PMID 22493164]; RNF34 (IntAct/BioGRID) [PMID 22493164]; SPRED1 (IntAct) [PMID 32814053]; SRPK1 (IntAct/BioGRID) [PMID 23602568]; TCEAL1 (IntAct/BioGRID) [PMID 26186194, 28514442, 33961781]; TRIM26 (IntAct/BioGRID) [PMID 22493164]; TRIM41 (IntAct/BioGRID) [PMID 22493164]; UBE2D2 (IntAct/BioGRID) [PMID 32296183].
PHF7 interacts with UBE2D4 (IntAct/BioGRID) [PMID 25416956]; USP1 (BioGRID) [PMID 23105109]; USP11 (BioGRID) [PMID 33961781]; USP15 (BioGRID) [PMID 23105109]; USP7 (IntAct/BioGRID) [PMID 26186194, 28514442, 33961781].